Organism: Mus musculus
Source: TransmiR v3, literature

Repressed microRNAs (1):
- mmu-mir-221: Embryonic stem cells, ChIP; PMID 29378844

Transcription factor: Prmt7 (protein arginine N-methyltransferase 7)
